Organism: Homo sapiens
Source: miEAA, GO Annotations indirect mature

microRNAs (102):
hsa-miR-124-3p, hsa-miR-1245a, hsa-miR-1271-5p, hsa-miR-129-5p, hsa-miR-1306-5p, hsa-miR-130b-5p, hsa-miR-141-3p, hsa-miR-142-3p, hsa-miR-1468-3p, hsa-miR-181d-5p, hsa-miR-182-5p, hsa-miR-192-5p, hsa-miR-193b-3p, hsa-miR-19a-3p, hsa-miR-19b-3p, hsa-miR-200a-3p, hsa-miR-200b-3p, hsa-miR-200c-3p, hsa-miR-21-5p, hsa-miR-215-5p, hsa-miR-23a-5p, hsa-miR-23b-5p, hsa-miR-2682-5p, hsa-miR-26a-5p, hsa-miR-302c-3p,
hsa-miR-3148, hsa-miR-3182, hsa-miR-3187-3p, hsa-miR-3192-3p, hsa-miR-335-5p, hsa-miR-33a-3p, hsa-miR-34b-5p, hsa-miR-3613-3p, hsa-miR-3663-5p, hsa-miR-3672, hsa-miR-3681-5p, hsa-miR-3714, hsa-miR-371a-5p, hsa-miR-371b-5p, hsa-miR-372-5p, hsa-miR-373-5p, hsa-miR-409-3p, hsa-miR-429, hsa-miR-4435, hsa-miR-4454, hsa-miR-4473, hsa-miR-449c-5p, hsa-miR-4524a-3p, hsa-miR-4659a-3p, hsa-miR-4659b-3p,
hsa-miR-4671-3p, hsa-miR-4701-5p, hsa-miR-4705, hsa-miR-4707-3p, hsa-miR-4727-5p, hsa-miR-4735-5p, hsa-miR-4753-3p, hsa-miR-4755-3p, hsa-miR-4762-3p, hsa-miR-4775, hsa-miR-4777-3p, hsa-miR-4781-3p, hsa-miR-4797-5p, hsa-miR-483-3p, hsa-miR-5001-3p, hsa-miR-5007-5p, hsa-miR-512-3p, hsa-miR-520f-3p, hsa-miR-548aj-5p, hsa-miR-548au-3p, hsa-miR-548aw, hsa-miR-548f-5p, hsa-miR-548g-5p, hsa-miR-548s, hsa-miR-548x-5p,
hsa-miR-588, hsa-miR-590-3p, hsa-miR-605-3p, hsa-miR-6073, hsa-miR-6124, hsa-miR-6131, hsa-miR-616-5p, hsa-miR-648, hsa-miR-6513-3p, hsa-miR-668-3p, hsa-miR-6738-3p, hsa-miR-6740-5p, hsa-miR-6742-3p, hsa-miR-6817-3p, hsa-miR-6843-3p, hsa-miR-6844, hsa-miR-6848-3p, hsa-miR-6849-5p, hsa-miR-6864-3p, hsa-miR-6873-3p, hsa-miR-6895-3p, hsa-miR-7110-3p, hsa-miR-7150, hsa-miR-8055, hsa-miR-8079,
hsa-miR-875-5p, hsa-miR-96-5p

microRNA set: positive regulation of T-helper 17 cell differentiation (GO:2000321)
